microtubule nucleation
Candida albicans SC5314, Gene Ontology annotations

The process in which tubulin alpha-beta heterodimers begin aggregation to form an oligomeric tubulin structure (a microtubule seed). Microtubule nucleation is the initiating step in the formation of a microtubule in the absence of any existing microtubules ('de novo' microtubule formation).

Identifier: GO:0007020
Parent terms: is a microtubule cytoskeleton organization; part of microtubule polymerization
Child terms with annotated genes: microtubule nucleation by microtubule organizing center (6)
Aspect: biological process
Evidence codes: IBA biological aspect of ancestor

Genes annotated directly: involved in, IBA (4):
CAALFM_CR01070WA, SPC97, SPC98, TUB4

Further genes annotated to more specific terms (3):
MZT1, STU2, SPC72
